# RNA methylation (GO:0001510)

Organism: Caenorhabditis elegans
Source: WormEnrichr library GO Biological Process GeneRIF
Set type: genes linked to the term through PubMed papers that mention both

Genes (13):
- ceh-22 (Homeobox domain-containing protein;Homeobox protein ceh-22)
- dot-1.1 (Histone-lysine N-methyltransferase, H3 lysine-79 specific)
- htz-1 (Histone H2A.V)
- ire-1 (Serine/threonine-protein kinase;non-specific serine/threonine protein kinase)
- met-2 (Histone-lysine N-methyltransferase met-2)
- morc-1 (ATPase morc-1)
- mys-1 (Histone acetyltransferase Tip60 homolog)
- pgl-1 (Guanyl-specific ribonuclease pgl-1)
- pgl-3 (Guanyl-specific ribonuclease pgl-3)
- prmt-1 (Protein arginine N-methyltransferase 1)
- prmt-5 (Protein arginine N-methyltransferase 5)
- sepa-1 (Protein sepa-1)
- zfp-1 (Zinc finger protein zfp-1)
